# hepatocyte cell migration (GO:0002194)

Organism: Mus musculus
Source: miEAA, GO Annotations indirect mature

microRNAs (2):
mmu-miR-124-3p, mmu-miR-181a-5p
